Med1 (mediator complex subunit 1) (part 1 of 5)
Mus musculus, TFLink, small- and large-scale evidence

Targets (15404):
Zfp3, Bbs12, Gm12258, Kash5, Calcoco2, Tmem248, Themis2, Tada2a, Ube2ql1, Zfp362, Kif19b, Acss3, Focad, Cdk5rap1, Zrsr2, Serpina11, Nfyb, Tmem217b, Mrps5, Pde7a, Marveld2, Cnppd1, Cyp2c65, Tbc1d19, Nr1h2,
Mst1, Usp27x, Zfr, Hspa5, Dnajc11, Sh3tc2, Cracd, Emc6, Mis18bp1, Aldh7a1, Ushbp1, Abcd1, Uvssa, Wbp1l, Nom1, Gprasp1, Ldb1, Ift172, Nxt2, Zmat5, Abr, Tbc1d10a, Abhd16b, Rrp9, Ankra2,
Ighv1-52, Cln5, Pfdn6, St7l, Inpp4a, Tmem102, Cntn1, Trim75, Spry4, Agpat1, Dr1, Ccno, Tfrc, Rbbp9, Adhfe1, Ercc2, Phlda3, Pcdh10, Sertm1, Fbxo36, Zfat, Hipk3, Tmem140, Fam221a, Asl,
Ca9, Erbin, Selenoi, Zfp652, Ca4, Hibadh, Mtnd4, Inhbe, Ncor2, Ubxn6, Prdm6, Mitd1, Ttll7, Ube3a, Ap5z1, Mettl6, Cfap206, Fam53c, Kitl, Gm10032, Kdsr, Dock9, Mroh5, Spock1, Cope,
Eddm3b, Insr, Kif20a, Tomm40, Samd11, Drc10, Csn1s2b, Zkscan4, Dag1, Parn, Pstpip2, Cemip, Polk, Pdxk, Dnaaf5, Trim67, Aco1, Mrpl3, Esr2, Uqcrq, Ly6e, Cdcp1, Igsf21, Yif1b, Patj,
Nup58, Zfp523, Pde12, Zswim7, Bace2, Pdlim7, Chd2, Ankrd13a, Tmem131, Rab4b, Ksr2, Agbl5, Sprr2h, Slc5a3, Rps27l, Lrrcc1, Gart, Pdgfa, Uqcrc2, Bbx, Zfp420, Atp1b2, Ing1, Sdsl, Pdss1,
Dnttip1, Zfp617, Aasdhppt, Or12j3, Ifngr1, Nr4a2, Med4, Prr18, Mkks, Tgtp1, Ccdc22, Lgi1, Ppp2r2d, Ntan1, Scd4, Raet1d, Lamb3, Txlng, Slc26a11, Reps1, Spata31e2, Nrde2, Nupr2, Vps37a, Pigo,
Ramp2, Pdzk1, Idh3g, Prss57, Neurod1, Helz, Pde1a, Pstk, Cxcr2, Ccdc170, Zfp541, Lmx1a, Cdc25a, Irf2bp2, Itgav, Bend4, Smg6, Fbxo4, Ciao1, Fam117b, Shmt2, Mta1, Zfp526, Lypd1, Crem,
Exosc4, Tgm1, 1700003F12Rik, Abhd15, Fbp2, Cd3g, Smarcad1, Ppp2r2a, Mn1, Lurap1, Vcl, Prkch, Wdr4, Dclre1c, Npdc1, Qtrt1, Xpr1, Letmd1, Oas1c, C1qc, Lrrc3, Gstz1, Akna, Marchf1, Znhit3,
Lrp3, Tlr13, Ino80b, Camk2a, Stpg2, Trps1, Bpifc, Igfals, Hmgn5, Ascc3, Six5, Cript, Cap2, Ctdp1, Ifitm5, Mpp7, Dll1, Stx3, Nags, Prtn3, Cct8, Gas2l1, Gab1, Slc36a1, Lbhd2,
Cnpy2, Synj1, Blcap, Gimap4, Chst13, Oma1, Gm28778, Kcnk5, Prkd3, Cxcl11, Agfg1, Pebp1, Ess2, Spata6l, Commd5, Hexd, Cyb5d2, Fbp1, Lrp2, Angptl8, Tnrc18, Mef2c, Mtpap, Eva1a, Pnpo,
Hpgds, Cyp2s1, Cep95, Trav16, Adprhl1, Sack1h, Plekhg1, Blvra, Spata1, Fos, Phf2, Utp11, Ctnnbip1, Elk4, Anp32e, Polr2m, Asb15, Otub1, Zfp809, Hnrnpll, Slc44a2, Aox1, Zfp788, Spns2, Tubg1,
Pygm, Rxra, Hic1, Fbxo45, Kcnip2, Kctd10, Bcl7c, Irf4, Ift20, Oaz1, Stx1b, Atp5po, Lxn, Timp4, Gprc5b, Ypel4, Vps13d, Baiap2l2, Rnf144a, Hjurp, Tcim, Mog, Ighv8-6, Grk3, Med8,
Chrna7, Vps33b, Naa10, Cep70, Pdcd7, Top3a, Bcar1, Eci1, Misp3, Fbln7, Themis3, Cacnb3, Rnf145, Tmem107, Gnmt, Rab40b, Cyp4f16, Sdc1, Tnfrsf26, Tdp2, Pik3r4, Ntf5, Gnat1, Tbc1d16, Mrtfb,
Rnps1, Armcx1, Cbfb, Msh4, Gtpbp2, Ostf1, Ccdc88b, Cfap47, Ndufa8, Cnnm1, Rasgrp1, Rnf38, Rpl10, Rprm, F2rl3, Map2k3, Med16, Cr2, Tmem234, Dusp23, Slc10a5, Ahrr, Fhl1, Kcmf1, Gtf2i,
Noazfp, Wdsub1, 1700109H08Rik, Rbm28, Ilrun, Treml4, Git1, Nbea, Brk1, Mafb, Prdm1, Coxfa4, Pou2af1, Epha7, P3h4, Smad3, Spa17, Pgm1, Syn3, Sspo, Sik2, Mmp15, Tbc1d25, Klhl25, Amotl2,
Cdkn2b, Atxn7l3, Adra1d, Rgn, Perp, Tsnax, Kif11, Dars1, Mthfs, Zfp383, Zfp764, Ube2k, Crhr2, Dynlt1, Grhl1, Mccc2, Tespa1, Gnptg, Ppp3ca, Cds2, Rps15, Iqch, Zfp639, L2hgdh, Scpep1,
Il1rl1, Fbxl15, Zfp81, Ubap1l, Hrh2, Unkl, Rdh7, Eif1ad3, Esx1, Ccdc73, Hirip3, Paqr9, Klhdc8b, Dis3, Pepd, Glipr1, Shisa5, Tarm1, Gba1, Nsun4, Scgb1a1, Ccrl2, Spred2, Spopl, Mia,
Bbs9, Rcn1, Elp5, Pik3c2g, Vps4a, Snx15, Zfp1006, Ggps1, Farp1, Acsm3, Srrt, Scrt1, Tmprss6, Slc17a9, Nicol1, Gm20604, Mrpl47, Spice1, Cdh23, Eme1, Eef1akmt1, Phtf2, Gsx2, Rtca, Pold2,
Ube2c, Trim37, Dexi, Rras, Fam110a, Twist1, Gm11437, Ugt1a6b, Trpm1, Mblac1, Ftcd, Hebp1, Ddx41, Or10g1b, Scamp3, Dpep2, Rnf2, Tmem273, Zfand3, Elovl1, Mak16, Lsm12, Lcorl, Atp11c, Magee1,
Wdr1, Hkdc1, Foxc2, Ift70a1, Spef1, Nucb1, Actb, Kcnn2, Prdm5, Gramd1c, Ppp1ca, Armh1, Gfpt1, Gbp5, Arih1, Ppp2r2b, Dnaaf4, Ltn1, Aen, Ears2, Aqr, Ankle2, Stag2, Il6st, Ints11,
Fbxw5, Dcdc2a, Itgb3bp, Fntb, Mdh1b, Pde5a, P2ry4, Zfp418, Simc1, Cst3, Faxdc2, Snx18, Lck, Gmps, Hmox1, Adam10, Ctdsp1, Pi4ka, Tvp23b, Mthfd2, Tomt, Pcp4l1, Ccdc78, Nr1d1, Ppfia2,
Cbx5, Gm867, Epo, Heyl, Yipf3, Pawr, Kif13a, Gxylt2, Rfk, Dnaaf10, Trpm3, Atl1, Drosha, Ajm1, Cdk12, Dus1l, Crim1, Snhg11, Ccnd3, Hddc2, Slc2a4, Ubxn2a, Farsa, Slc39a4, Dmwd,
Sphk2, Ube2b, Crabp1, Cmc1, Ccdc28a, Crisp1, Psmd1, Pate2, Slc22a15, Bnip3l, Siglec1, Sertad1, Shroom2, Zfp668, Commd7, Prickle4, Mgat4e, Adamts1, Rtkn, Mdc1, Cog1, Hsp90aa1, Lbx1, Snap29, Plxdc2,
Naaa, Fbxo38, Gm973, Ss18, Fut2, Nsmce3, Cenpp, Rasa3, Natd1, Morn1, Ern1, Ifna12, Daam1, Nphp3, Efna2, Parvb, Thumpd2, Kcnj14, Cpsf3, Ankk1, Adora2a, Strbp, Samd5, Smc5, Fhdc1,
Mpzl2, Il1a, Pcyt1b, Srpk2, Gm3727, Prmt9, Ssr3, Abra, Hs2st1, H1f6, Fn3k, Hebp2, Plg, Or8b38, Vstm2l, Micall2, Gemin5, Pla2g12a, Acnat2, Atl3, Cdc42ep5, Vmn2r82, Anxa2, Cd83, Osbp2,
Tapbp, Ezh1, Iws1, Macrod2, Zfp451, Efcab12, Rasa4, Oip5, Art4, Fhit, Bbs5, Uqcr10, Pdha1, Pmepa1, Pex3, Tnfaip2, Gpr37l1, Rassf6, Ift27, Hbs1l, Atg16l2, Hsf2, Evl, Npvf, Stpg3,
Cpne7, Mtbp, Myadml2, Tmem63b, Ramac, Cdkn1c, Cdhr4, Lypla1, Uggt1, Myod1, Ttc21a, Bche, Trim72, Dbf4, Trbv12-1, Liat1, Armc7, Spaca6, Sytl2, Fasn, Adgre5, Podxl2, Slc12a5, Dync1i2, Fam171a2,
Cep43, Pi16, Pus3, Fanci, Zfp106, Matcap1, Slc24a3, Slc16a9, Ffar3, Sybu, Tspan1, Atxn3, Trbv2, Wnt9b, Plcb2, Cyp2w1, Acadm, Rab20, Nat8, Fbxo44, Mllt11, Atp5mf, Arpc1a, Tanc2, Clic3,
Lmbrd2, Prkg2, Sort1, 9430069I07Rik, H2-T22, Rag2, Zfp263, Eif3g, B4galnt3, Hapln2, Zfp708, Psma6, Prpsap2, Nipal1, Tpt1, Tmprss12, Clip3, Gcnt2, Auh, Klf5, Ighv1-24, Grem2, Rin3, Ambra1, Il21r,
Armc9, Fdx1, Map9, Card19, 4930555F03Rik, Emc2, Lrrc14b, 1700028J19Rik, Rasa1, Ankrd13c, Zfp580, Rpl36a, Kat6b, Slc25a45, Smyd5, Dnai4, Hnrnpul2, Ms4a6b, Med9, Clasrp, Cpsf2, Nup133, Zfp1008, Foxb1, Ubxn11,
Snrnp27, Urb2, Zfp599, Rcan1, Xkr8, Letm1, Rgma, Zdhhc13, Zkscan2, Tmpo, Gatc, Tstd3, Nudt8, Dnm1l, Tacc3, Hspa4l, Gdpd2, Zfp638, Tra2a, Ccdc172, Yipf1, Rab5if, Gm1110, Ddr1, Eif4b,
Rfc4, Poll, Gm10964, Cfap221, Mcpt8, Ermp1, Extl1, Srp72, Ighv1-53, Mrfap1, Sergef, C1qtnf2, Ighv4-1, Cyfip2, Fa2h, Grb14, Ibtk, Mettl14, Slc7a9, C130032M10Rik, Rps6ka3, Kctd14, Oplah, Plat, Slc30a2,
Irak1, Naa25, Eif3b, Eps8l3, Ttll4, Ctbs, 4930438A08Rik, Pten, H2-Ab1, St8sia6, Btc, Cyren, Arih2, Polr3f, Rnf31, Ryk, Hdhd2, Slc9a3, H2-Q10, Atrnl1, Atp9a, H2-D1, Qtman, Aebp1, Pex26,
Ctnnal1, Ccdc69, Dusp16, Dnajb12, Fam217b, Cyth2, Gusb, Lonp1, Smpdl3a, Ttc38, Ppm1m, Hscb, Gsk3a, Pde8a, Creb1, Slc29a2, Pyroxd1, Coro2a, Rufy4, Eif1ax, Psmd3, Tom1l1, Rfx6, Ints5, Grb7,
Stmn2, Stfa1, Tmed8, Bmp2k, Ptgfrn, 4930558K02Rik, Kdelr1, Arl13b, Sptlc1, Gatm, Sh3glb1, Erh, Synrg, Pmvk, Tor3a, A1cf, Pop5, Metap1, Siral2, Slc7a8, Luzp1, Tbc1d23, Cnksr3, Nit1, Oas3,
Myo15b, Ntn4, Plek2, Pias4, Nfe2l2, Grwd1, P2rx1, Rab23, D3Ertd751e, Mtor, Scgb1c1, Slc35g2, Rab22a, Rrp1, Cldn9, Lyz1, Ccdc15, Xndc1, Hepacam, Basp1, Tmem223, Ap3b1, Pxdc1, Trp53inp2, Ephb6,
Ppl, Dtwd1, Tmem238l, Gm11042, Tardbp, Carinh, Slc39a7, Anp32b, Tmem53, Cln6, Cd55, Nkd1, Ccdc71l, Dclre1a, Fcsk, Inpp5b, Prkdc, Ceacam10, 2610318N02Rik, Apoa1, Kcnab2, Neurl4, Btbd17, Gspt2, Setd5,
Tmem238, Scp2, Kdm3a, Coch, BC016579, Serinc1, Kif3b, Dock5, Fabp5, Igf1, Utp25, Kiss1r, Fhl2, Hmgn1, Fancc, Lta4h, Bnip1, Kifc1, Ak7, Fem1c, Pip4k2b, Tspan8, Gm2a, Tarbp2, Grina,
Usp24, Ivns1abp, F3, Orc3, Kcnd3, Myct1, Ran, Prorp, Gp9, Crxos, Lamtor5, Klf9, Fcgr1, Vangl1, Hacl1, Ces2c, Rab3il1, Mtmr1, Ephb3, Etfdh, Egr1, Armc5, Rimkla, Dtnb, Adam9,
C2cd2l, Gcc2, Nherf4, Prss32, Man1b1, Nudt16l1, Angptl3, Oas1e, Kat7, Lig3, Atosa, C2cd5, Acp3, Kdm4b, Il1r2, Cplx3, Tfg, Ngly1, Kctd4, Tomm22, Ppox, Chek1, Med15, Vash1, Cps1,
Pcid2, H2-Eb2, Faf2, Laptm4b, Tbc1d20, Klhdc2, Aff2, Gtf3c4, Pdcd10, Papolg, Kctd20, Vcpip1, Rprd1a, Otop3, Rpl27rt, Zcchc7, Slc3a1, Fam50b, Gfus, Lrsam1, Dcaf12, Cenatac, Smarcb1, Ash1l, Ephx2,
Gypc, Celf5, Rfxap, Pde4b, Traj34, Sfrp1, Il20rb, Ccdc30, Sestd1, Spink13, Fam221b, Lpin1, Elovl2, Hus1b, Apob, Arhgdib, Man2c1, Luc7l3, Trappc2l, Hsf3, F2r, Zfp120, Acot5, Stk39, Niban3,
Vps37b, Gm9776, Ndufb9, Dusp18, Usp46, Palm3, Banp, Tubgcp2, Mrpl33, Ttc5, Utp18, Mcemp1, Cdrt4, Ttc21b, Zfp560, Zfp287, Gpd1l, Mgat2, Sat1, Mdga1, Spats2l, Tsga10, Rnh1, Whr1, H2az2,
Gtf2e2, Sidt1, Mgarp, Lynx1, Klf13, Rab11b, Lkaaear1, Maged1, Mmrn2, Shld2, B4galt4, Tmem47, Dcakd, Rbp4, Myl3, Cnbp, Ubr5, Lyl1, Slc26a9, Afg3l1, Yeats2, Dld, Fbxl5, Zfp729b, Lrfn1,
Agbl3, Efna5, Rnf141, Pou2af3, Las1l, Rabif, Gsn, Rad23b, Tmem252, Tma7, Nck1, Otud7a, Hs6st3, Apela, Bcl7a, Ppil1, Proc, Nsdhl, Snx21, Ufc1, Bdh2, Nfatc2ip, Rab26, Ttc23, Cdr2l,
Cnnm4, Parp14, Tlk2, Foxo4, Cd160, Kiaa0895, Gid8, Zmynd15, Cd40, Hnrnph2, Cmtm3, Mobp, Pax6, Ccdc125, R3hcc1l, Naip5, Zmiz1, Zfp428, Ddx49, N4bp2l1, Smim41, Ccnd2, Slc46a1, Duoxa2, Mfsd12,
Rassf10, Idh3a, Cbx7, Abhd3, Rps25, Psma8, Nubp2, Frmd4a, Tubb2a, Pkm, Frk, Slc22a30, Slc25a53, Slc25a1, Psma7, Nhlrc3, Msrb3, Tjp1, 2310009B15Rik, Zdhhc24, Ckb, Ankrd40, Slc9a7, Zfp821, Cpt1c,
Ap1m1, Jmy, Gm21411, Clcn4, Fiz1, Ankrd33b, Mkln1, Tnn, Mob3b, Zfp961, Noct, Fam167b, Zdhhc21, Midn, Bcl2l15, Qsox1, Prr23a1, Napa, Cyp2c50, Nup42, Efcab3, Vcpkmt, Fbxl18, Isl1, Plekhb2,
Upb1, Ctdspl, Ppp1r36, Ube2i, Defb1, Wdr37, Nnt, Nop58, Vps26b, Zbtb7c, Grid2ip, Uso1, Il20ra, Niban1, Cyp2c38, Dab1, Marchf7, Fmo1, Trappc9, Ccnb2, Gm11992, Gm20696, Mocos, Slc41a3, Sh3gl1,
Prpf31, Myh4, Prdx4, Apcdd1, Cmtm1, Pld3, Otud6b, Cwf19l1, Rbbp7, Dpys, Acot6, Acox2, Prkci, Adamtsl1, Pik3c2a, Top1, Pfkm, Ambp, Tmco6, Gnaq, Sart3, Nt5dc1, Plxnb3, Mblac2, Ighv1-64,
Mettl15, Kifc2, Gpr45, Dgkq, Ppp1r42, Erc1, Tlr2, Slc12a6, Adora1, Wnt1, Greb1l, Cyp2f2, Inca1, Ccnb1ip1, Ppp4r3b, Adgrl1, Ighv8-4, Cfap161, Rnf216, Ugt2b35, Opn1mw, Gga2, Plin2, Phf14, Ncapg2,
Acp2, Nr2c2ap, Gm5617, Adgrl2, Gosr1, Slc30a9, Eif1b, Insig1, Disc1, Scn3a, Nudt5, Pcnx4, Islr2, Arl14, C130050O18Rik, Fgd6, Tcn2, Arhgef10, Kctd2, Slc6a19, Ttc16, Pld5, BC034090, Helz2, Irx6,
Egln1, Skic2, Thrsp, Tceal7, Dtx3l, Slc16a12, Phlda1, Dpagt1, Fam174c, Dhx32, Prps1, Klhdc10, Or8c9, Fancb, Vipr1, Pdk2, Ssbp4, Foxr2, Casp6, Cercam, 5730522E02Rik, AU041133, Thoc1, Bod1l, Noto,
Uqcrb, Trabd2b, Hpf1, Mrpl38, Ccr1, Prxl2c, Tgif1, Rftn1, 1810062G17Rik, Rbm38, Adra2c, Gm10549, Nyap1, Ak1, Gpr146, Rpl21, Nmu, Papln, Tex10, Ptcd3, Gdpd4, Ces1c, Sinhcaf, Hnrnpul1, Pramel13,
Nr2c2, Cmas, Fam234a, Rbks, Greb1, Spef2, Tns3, Ubac2, Mknk2, Mrpl15, Ttyh2, Gabpb1, Abraxas1, Per3, Trmt10a, Igkv4-58, Gm10782, Tapt1, Ttc39d, Sgcb, Clstn3, Gm43302, Slc43a2, Zfp109, Cspp1,
Adam22, Sgsm3, Uck2, Mief2, Kmt5b, Sec11c, Wnt10a, Hemk1, Hexim2, Oxa1l, B3galnt1, Ube2f, Cyp2ab1, Cdk4, Ctsa, Idnk, Sap30l, Wdr3, Adamts18, Gm21969, Cbx6, Atp8b4, Mcph1, Fbxw2, Rab42,
A930002H24Rik, Tmem94, Tent5b, Tex261, Slc6a4, Rpgrip1l, Olah, Ngrn, Usp33, Mycbp, Syt13, Cfap298, Ndufs1, Acbd6, Vwc2, Gpr85, Bin2, Wnt11, Egf, Ebf4, Zfpm2, Fah, Epcam, Rad21, Ppp1cb,
Ipp, 4933415A04Rik, Tmprss13, Wbp11, Edem3, Gli2, Wfdc17, Ptk7, Zfp341, Casp12, Ncoa6, Gjc1, Trp53bp1, Glmn, Lgals3bp, U2af1, Rit1, Pigp, Birc2, Or4c123, Iah1, Ascc1, E130208F15Rik, Atp1a1, Igf2,
Ly6c2, Mvb12a, Gstt2, Ehmt2, Casp2, Bmal2, Trdv5, Fundc1, Tm4sf4, Zkscan1, Limk1, Ssc5d, Fkbp10, Zscan21, Them7, Orm2, Prickle3, Dlgap1, A730049H05Rik, Rnf130, Insig2, Klhdc9, Neurl3, Flnc, Mov10,
Ifit1bl2, Pimreg, Pou5f1, Muc2, Rnpepl1, Ss18l1, Rfc2, Elp6, Lamc3, Zfp664, Phb2, Thrb, Serpinb8, 2010106E10Rik, Pnisr, Nabp2, Hcn4, Acad10, Ifngr2, Arid1a, Mau2, Dync2i1, Eno4, Ogfod3, Rilpl1,
Zfp41, Hpca, Rars1, Stxbp6, Lap3, Rab9, Znrf4, Msgn1, Zfp658, Hnrnpa0, Gas7, Hnrnpdl, 9130008F23Rik, Mrps23, Plbd1, Pms1, Eya3, Tspyl3, Ftsj1, Nptx2, Selenow, Pcdhgb7, Prkcb, Acsm5, Kptn,
Vsig8, Fkbp2, Sp9, Cdc34, Ikbkb, Mrps15, Parl, Nans, Dhx30, Taf1, Cnot10, Clec5a, Dmkn, Cdh2, Itih4, Ficd, Pex16, Nova1, Cyp2u1, Srsf10, Usp53, Hnrnpk, Tnrc6c, Mcrip1, D130043K22Rik,
Ociad1, Trp53i13, Tango6, Gipc1, Tns4, Med12l, Dio1, Foxh1, Chmp6, Fundc2b, Pura, Tmem222, Chd8, Copg1, Hyal2, Pde1b, Wdr93, Trem3, Ufd1, Plekhg5, Ccna2, Washc2, Rbsn, Fbxw4, Hemgn,
Zc4h2, Prss43, Psmb9, Myt1, Tkt, Slc16a4, Tha1, Gsr, Gsap, Klrb1b, Nap1l1, Ints10, Vps25, Smg1, Mc1r, Iqsec3, Laptm4a, Cdk5r2, Scimp, Mcee, Cnpy4, Zfp268, Dennd10, Apex1, Xaf1,
Iqsec1, Lbr, Col2a1, Sgpp1, Cfp, Pum3, Tgfb3, P4ha2, Snupn, Ptgis, Terb1, Slc29a3, Dhcr7, Traj35, Alb, Muc1, Utf1, H1f4, Gca, Ces2e, Ncbp3, Cyp4b1, Slc38a4, Rgl2, Cd34,
Dyrk3, Il18rap, Tnni1, Fam107b, Mast4, Ndufaf1, Depdc1a, Pou6f1, Mrpl10, Ints6l, Fam110c, C1rb, Cpne8, Cdk5r1, Cybrd1, Washc3, Sccpdh, Spn, Ptn, Pdzrn4, Ttpa, Or5p76, Akap11, Magix, Gpr132,
Zbtb26, Elp4, Ano1, Apol9b, Rlf, Nmb, Pacc1, Clca2, Ppm1h, Susd1, Heca, Josd1, Grn, Gata4, Tab1, Gdap2, Gadd45a, Mapk4, Zscan2, Gdpgp1, Zfp622, Homer3, Cyp11a1, Nkapd1, Mc3r,
Zfp944, Tm9sf2, Ovca2, Yrdc, Gprin3, Zfp998, S100a4, Adck5, Tlr6, Gm10645, Tbx1, Map3k11, Fam161b, Vim, Gask1b, Gpr68, Itgam, Rnf32, Gpc6, Cubn, Cldn12, Klhl13, Mfap2, Senp6, Plekhm2,
B630019K06Rik, Rnaseh2c, Taf9, Srpra, Hmgcs1, Traf7, Scfd2, Necab3, Cflar, Nedd1, Ywhaq, Zfp455, Bcl2l11, Zcchc2, Mpi, Fzd1, Trim26, Unc93a, Dnph1, Gpc3, Matn3, Hemk2, Igsf8, Prkar2a, Hormad2,
Zswim9, Ticam2, Hoxc4, Thumpd3, Postn, Alad, Krtap7-1, Nos1ap, Mrps28, Dars2, Rsf1, Slc68a2, Abhd14a, Cdc42ep3, Riiad1, Vsx1, Shfl, Gsdmc4, Ptprd, Psmg1, Yjefn3, Hs6st2, Hpn, Carmil1, Rab33a,
Zbtb22, Ntmt1, Adcy10, Dnajc8, Vps11, Cracr2a, Gm38392, Ppp2r1b, Tmem245, Bpi, Trbv31, Sdhc, Krr1, Celsr2, Rprd1b, Trpm4, Tc2n, Slc5a1, Fblim1, Tns2, Ncoa7, Dhx16, Prdx3, Slc25a46, Zkscan6,
Rasal2, Zswim8, Crtap, Snx24, Otc, Tcf19, Mob4, Bap1, Mex3d, Pms2, Scn3b, She, Shprh, Lrrc7, Akr1e1, Rnaset2a, Hipk2, Trmt112, Nudt1, Zscan29, Zfp954, Map7d1, Tnfrsf13c, Chmp7, Lrrc8d,
Or13a19, Tlcd3b, Ttn, Qpctl, Gm20547, Ddc, Ppp2r3c, Trappc2, Mrrf, Fnip2, Acot12, Uck1, Rbm19, Amz1, Cyb561d1, Pigt, Vmn2r105, Lat, Macrod1, Arid4a, Gfap, Spdef, Dpysl3, Vmn1r228, Gng3,
Npcd, Stk3, Rdh16f2, Srsf4, Polg, Itga2, Tmem92, Btbd18, Plxna3, Abca14, Gpr107, Pinlyp, Ctsz, Gldn, Tmem86b, Fgfr3, Gnai1, Pdpn, Dtx1, Tmeff1, Dnajb1, Eif2ak4, Rmnd5b, Cln8, Samd8,
Adgre4, Ighv1-74, Rcbtb2, Znhit1, Fam117a, A1bg, Nod1, Herpud2, Slc15a3, Ino80e, Ets1, Atg16l1, Mier3, Edem2, Phf23, Dnajb5, Ninj1, Coq7, Arfgap1, Exosc1, Rab40c, Zc3h10, Tex26, Psmg2, Atat1,
Pdrg1, Wdr24, Cp, Cldn8, Hip1, Kcnk7, Cdkn1a, Pak1, Keg1, Cbr1, Fam220a, Tm9sf1, Cep128, Krt14, Aldh1a7, Rbm27, Cdv3, Galk1, Ly6g6c, Ddx39a, Dedd2, Gtsf1, Gpc5, Dppa2, Cyp4f15,
Necap2, Rasl12, Lrriq4, Serinc4, Zfp868, Ccdc91, Cmtr2, Cyria, Ager, Nfkb1, Lemd2, Crebrf, Cpa3, Api5, Ctcfl, Rab1b, Oprk1, Cpeb1, Dkk2, Aff1, Tmem89, Nectin2, Zfp988, Cuta, Ighv8-13,
Slf2, Rcn3, Trim12a, Pik3ap1, Gabra1, Naga, Egfl7, Sppl2a, Pcdhga3, Rrp36, Plekha3, Trit1, Lgals1, Rhbdl2, Usp26, Cdh18, Tcea1, Slc30a7, Gm17324, Lrrc74b, Atp12a, Lysmd3, Smim8, Ripk2, Ggta1,
Orc1, Ttll1, Mrps33, Clk4, Galnt2, Bub1b, Gsc, Cd2, Hook2, Slc35a4, Gm5475, As3mt, Zfp212, BC147527, Itga3, Tirap, E030018B13Rik, Nr1i3, Ube2e2, Ark2c, Nmt1, Lrrc75a, Tfeb, Cyct, Cog4,
Ccdc162, Pdcd5, Uap1l1, Grip1, Mok, Zcchc4, Nadsyn1, Zfp764l1, Trpa1, Sostdc1, Rrh, Hic2, Cnst, Eogt, Gbp6, Slco1a8, Psmc5, Qprt, Sh3bp5, Cacna1a, Fbln5, Tfec, Aoah, Txnl4b, C1qtnf6,
Cirbp, Xbp1, Nes, Srsf6, Siah1a, Abcb1b, Pfkfb1, Mki67, Slc10a1, Smpx, Mink1, Hbegf, Marcksl1, B3galt6, Fbxo47, Slc39a2, Phf10, Cdc37l1, Reck, Cyp4v3, Gpr137, Zfp945, Prlr, Dnali1, Tmem145,
Rarg, Uqcc2, Cidec, Btn2a2, Tatdn2, Ilkap, Klf3, Cbln2, Cbx8, Cstdc6, Ovgp1, Chid1, Uqcc5, Bend3, Erln, Gemin2, Ndufaf2, Slc6a13, Klhl12, Tfam, Mul1, Vstm4, Pecr, Vmn1r86, Tmem97,
Emc9, Nagpa, Tdrd3, Lst1, Zfp397, Rspry1, Erlec1, Slc6a7, Cox15, Glyat, Ankrd29, Gstm2, Mecom, Sctr, Klf11, Rab12, Gfra4, Urb1, Eri1, Smpdl3b, Tfcp2l1, Eef1akmt2, Csrnp1, Ccdc82, Fbxo2,
Mei1, Rdh12, Gpn2, Cdca8, Cfap299, Usp30, Ecpas, Polr3k, Jak2, Hmgcr, Irx4, Eif3d, Ccdc174, Cdo1, Atpaf1, Ssb, Tlr8, Rims3, Rpl7, Mtf2, Rai2, Cenph, Slc35a3, Acp6, Helq,
Uqcc1, Gm9945, Vmn1r4, Actn1, Spg7, Sufu, Was, Pxt1, Fis1, Cyp2c54, Ift80, Csn3, Vbp1, Lrrfip1, Olfm4, Hnrnpl, Acer2, Insyn2a, Armc8, Tpra1, Zdhhc6, Sh2b2, Scrn3, Slc15a4, Aurkaip1,
Zfp426, P2ry12, Acsm1, Paics, Lrrc8c, Actr10, Prodh, Gsdme, Agap1, Sla, Rps16, Adamts17, Dio3, Usp17ld, Endov, Trip13, Orai1, Cacng5, Cimip5, Ceacam20, Mrpl37, Asic3, Sectm1b, Mllt1, Ifitm3,
Pwp1, Ak6, Aagab, Capn10, Dchs2, Grm2, Lyrm9, Mcoln1, Dele1, Pibf1, Bzw1, Ggact, Zfp459, Mpnd, Tysnd1, Ighv3-3, Map2k7, Apcs, Copz2, Abhd8, Gtf2h2, Rabgap1l, Rragb, Chil4, Fgf11,
Apbb1, Or5m3, Bcl2a1d, Dolk, E030025P04Rik, Ppp2r5a, Pkd1, Pygl, Rem2, Catspere2, Wdr44, Slc36a4, Dnase1l1, Epn1, Galt, Adat1, Runx2, Eloa, Stac2, Atxn7, Apc, Gm43552, 4930519P11Rik, Sfmbt2, Btd,
Plau, Armc1, Pnma8a, Hexa, Mob1b, Ctsh, Heatr5a, Lypla2, Snrnp25, Slc37a1, Lpcat1, Gpbp1l1, Eef1e1, Raf1, Psmd2, Fnta, Slc7a4, Fmn1, Rapsn, Srsf3, Zkscan3, Rtcb, Ndufaf8, Josd2, Cryba4,
Mavs, Slc25a31, Knl1, Pcnx1, Birc7, Plxdc1, Ugt3a1, Gtf3c6, Cnnm3, Lin28a, Kcnj16, Zfp612, Cmah, Nanos3, Nrgn, Cox7a2l, Tbcc, Exoc6, Fam13b, Rgs14, Kcnip3, Msh2, Gm13274, Hcfc1r1, Pttg1,
Phf3, Kiss1, Lgi2, Impa2, Optn, Efna1, Ubr3, Rpl14, Cdadc1, Cryab, Klkb1, Pi4k2b, Izumo4, Rac2, Hid1, Pla2g2e, Cldn5, Gbgt1, Psors1c2, Septin3, Tyw2, 4930524J08Rik, Hpcal4, Pptc7, Sgpl1,
Cd244a, Snrpa1, Cetn2, Fam50a, Pofut1, Rnd1, Pof1b, Gsta4, Mrpl16, Esyt3, 1700025B11Rik, Cramp1, Rpl22, Ahctf1, Wdr41, Ahi1, Nacc2, Rad17, Hdc, Tuba3a, Armcx6, Syngap1, Snx32, Ssna1, Bbs7,
P4htm, Mx1, Tubb3, Gm20517, Echs1, Tmem41b, St6galnac4, Fdx2, Or4d10b, Nup188, Fam3c, Fbxl19, Nudt21, Dgcr8, Klhdc4, Pmpcb, Gm10750, Vstm5, Decr2, Med10, Tomm20l, Pabpc4, Efr3b, Tle2, Syt9,
Preb, Golga7b, Plk3, Hoxb9, Hadh, Cfhr4, Nme8, Gtf2h1, Sorcs2, Cox18, Atf3, Cmtm4, Pim3, Slc25a20, Kcnj11, Unc45a, Dlg3, Bri3bp, Mospd2, Tfpi, Kcns1, 3110070M22Rik, Pdcl3, Zmym3, Stc1,
Gabrp, Cept1, Rpl29, Emc3, Ttll9, Hlf, Rita1, Oaf, Crybg1, Reln, Zfp518b, Arhgef1, Anapc5, Rab11a, Snx13, Dpf2, Ddx3x, Tmem39b, Tbc1d32, Uap1, Hsd17b11, Polr2e, Snrpb, Hagh, Vnn1,
Pkp2, Mxd4, Prdm15, Eva1c, Pycr3, Jam2, Pramel6, Gm42878, B4galt1, G430095P16Rik, Atp2c2, Dppa3, Tnip2, Zfp758, Rpl18a, Pitx1, Rarres1, Nod2, Zbtb5, Calm1, Kcnmb4, Il11ra1, Cip2a, Cth, Atcay,
P2ry10, Srf, Nek11, Fermt1, Fbxw11, Pgpep1l, Lingo3, Mtarc1, Mtdh, Rangap1, Psd2, Mgam, Grsf1, Zfp142, Klrk1, Gmeb2, Igfbp1, Gm10775, Hdhd5, Ppt1, Ccdc93, Slc6a15, Jmjd4, Rplp2, F7,
Adgrf4, Folr1, Mr1, Ugt3a2, Mfge8, Cttnbp2, Carmil3, Ttl, Ssh1, Lbhd1, Rgs1, Tbc1d7, Gna13, Retsat, Odad4, Zfp853, Rnf151, Kcnj12, Gdf11, Phf13, C6, Fxr2, Hsd17b4, Atp7b, Heatr5b,
Map3k14, Eif4ebp2, Bltp1, Ubl4a, Rph3al, Grk5, Acaa1a, Tbc1d8, Fmr1nb, Hsbp1, Kti12, Cbs, Ugt2b34, Chad, Nucb2, Nosip, Prps2, Smtn, Klhl29, Cbll1, 3110001I22Rik, Map2, Chfr, Gata3un, Ogfr,
Kirrel3, Abca4, Slc5a5, Entrep1, Commd6, Xrra1, Spint2, Ccdc68, Acer1, Mtg2, Nmrk1, Poglut3, Stbd1, Rgs2, Eid2b, Zfp748, Sgca, Me2, Prss27, Gm10941, Kcnh4, Fam13c, Gstp2, Gramd4, Vps29,
Or5k15, Rnf114, Exoc2, Alg12, Tuba1b, Pgam1, Slc44a3, Slc16a6, Cdc123, Cpsf6, Atad2, Adh5, Snrpb2, Plbd2, Adamts19, Dcaf4, Prrc2c, Gbp10, Il7, Mtnap1, Rtf2, Blnk, Wscd1, B3glct, Ubap2,
Ctsd, Crip1, Rsrp1, Supt7l, Pea15a, Large2, Arl5b, Calhm6, H2-M5, 2410137M14Rik, Lmnb1, Ppargc1b, Trim52, Bnc2, Aldh3b1, Zfand6, Tcf12, Fam124a, Enah, Spryd7, Katnb1, Tubgcp3, Plrg1, Hif1a, Hmga2,
Cd4, Sap30bp, Dhtkd1, Immt, Klhl24, Wdcp, Gtf3c2, Grb10, Clk3, Mcm3ap, Zzz3, Amot, Hoxb3, Amph, Nr2c1, Dcun1d1, Rogdi, Atp7a, Mocs2, Zfp839, 1810010H24Rik, Man2b1, Llgl1, Trappc10, Utp14b,
P2ry6, Kif20b, Fbxo6, Zfp609, Tmem127, Ppp2ca, Ackr3, Dram1, Hfm1, Tefm, Ewsr1, Lct, Il17rb, Zscan5b, Edc4, Gpr139, Pygb, Mocs3, Dvl1, Hsd17b7, M6pr, Pcgf6, Sec23ip, Tbc1d1, Trip4,
Btf3, Or8b46, Rnf128, Ift56, Mtmr4, Rad51b, Adamts4, Tnfaip8l2, Ighv15-2, Mroh8, Atg9a, Prkab1, Map3k9, Rif1, Ubc, Mtg1, Cd33, Dleu7, Ptgr2, Tomm70a, Usp36, Gm17622, Pdpr, Cdk16, Pdgfc,
Coa3, Slfn1, Bst1, Zdhhc20, Polr1b, Dhx57, Dnajc5g, Atr, Ephx3, Retreg2, Tceanc2, Ces1b, Azin2, Tro, Depp1, Pnkd, Traf2, Tfdp2, Sgcd, Cnep1r1, Gabrg1, Itgal, Amer3, Rbm22, Syt1,
Ccdc192, Cenpe, Poln, Ggcx, Sirt2, Cxcl14, Garem1, Cacng6, Tpbg, Ttyh1, Serpinf2, Tmcc3, Atg4a, Glis1, Clec16a, Map4k1, Cgref1, Ankrd17, Zfp593, Batf, Gpc1, Fam234b, Atox1, Spata3, Myl10,
Kat6a, Nfic, Rgs11, Stk25, Caps2, Ubtd2, Cd9, Tle6, Tmem139, Cimap1d, Irs4, Igf1r, Pgap4, Adam5, Cd24a, Tasl2, Zfp398, Ap5m1, Dhrs3, Mgmt, Eif2ak1, Xrcc3, Mcm7, Lonrf1, Dnajc14,
Zbtb8os, Tmem147, Zfp672, Slc22a7, Wdr48, H2-T10, Naf1, Parp16, Slc38a8, Cenpb, Lhfpl3, Spcs3, Mrps21, Hpgd, Trmt2a, Mybbp1a, Hdac5, Sult2a8, Cd300a, Ptpro, Thnsl1, Myl6b, Msh6, Calm3, Myo19,
Slc38a2, Supt3, Taf7l, Fbxw17, Lrrc40, H2bl1, Plppr3, Timm21, Sfxn5, Ccdc167, Ccdc62, Iqcb1, Arid2, Elane, Arhgap30, Nrdc, Helb, Rplp1, Mst1r, Igsf5, Gm21992, Fpgt, Ndufa5, Ankrd42, Akap8,
Plce1, Atoh1, Manbal, Bckdhb, Hyal1, Cep68, Dcp1a, Ndufaf5, Tbc1d31, Rex1bd, Cks1b, Srl, Trex1, Gm5464, Mak, Magea9, Uhrf2, Ccp110, Umps, Crb1, Susd4, Tead3, Tbc1d15, Il4ra, Lamb2,
Gata3, Dap3, Ripk3, 4930408O17Rik, Usp21, Syvn1, Jmjd8, Tm2d2, Spred3, Polr3c, Zfp787, Snx10, Nudt22, Pdzrn3, Bhlhe41, Cog8, Pla2g4f, Zfp995, Sulf2, Arl6, Glg1, Dop1a, Ppil2, Slc7a1, Gja1,
Sun2, Wdr17, Hk3, Ect2, Peak1, Tmem186, Cert1, Tmem82, Atp5me, Gimap8, Spag4, Rasgrp3, Ubd, Lrrn4cl, Hsf1, Gdi2, Myrip, Dab2, Dnaaf3, Trap1a, Supt4a, Kif17, Txndc17, Itch, Iigp1c,
Ipo11, Adam15, Pgm3, Zc3h11a, Cfap251, Mrpl24, Chrna9, Bcor, Mrpl27, Asnsd1, Tsacc, Mad2l1, Trim40, Kcnq2, Tunar, Furin, Trpv2, Cacna1s, Gng5, Rack1, Pram1, Rad51c, Cage1, Arf1, Zpbp,
Prpf38b, Rsrc1, Enpp4, Nup93, Tnfrsf1b, Izumo2, Zfp583, Hdgfl2, Jarid2, Elovl4, Agtr1a, Eif6, Ascl3, Tmem167, Clrn1, Tert, Bace1, Timm17a, Mfap1a, Ndufs3, Rpf1, Pramel7, Lix1l, Arhgdig, Brd1,
Cox20, Eif1ad, Bckdk, Aldoart2, Lypd8, Herpud1, Tmem132a, Dusp9, Rpl5, Eml4, Tbc1d4, Gm10308, Tmem121, Rhno1, Panx1, Mtcl1, Ints14, Bambi, Angpt1, Ipo13, Zfand1, Psmd9, Tmem106b, Rnf39, Bsnd,
Crbn, Ahsg, D2hgdh, Svopl, Srp68, Golga2, Nmd3, Cdc16, Mphosph6, Csta2, Six1, Hmgxb3, Ndufc1, Dysf, Dock4, Zfp354a, Gimap1, Plekhf1, Acyp1, Timm13, Cib2, Gorasp1, Soat2, Cep192, Pip5k1b,
Cpn2, Zfp512, Il16, Bnc1, Fgfbp3, Zfp30, Sptlc2, Ccl27a, Eed, Sdhb, Fuz, Porcn, Pard3, Fpgs, Tjp3, Unc13b, Dnajc21, Mid1ip1, Cped1, Npat, Coq8a, Nxpe5, Phf5a, Nae1, Tinagl1,
Ndufs8, Aldh1a1, Nanp, Tm6sf2, C1s1, Dnaja1, Scn1b, Polr2g, Aatk, Adam2, Gmcl1, Nphp1, Calu, Cnr1, Klk1, Taco1, Clic5, Trbj2-4, Lrrc27, Map3k4, Slc4a1ap, Dbp, Aatf, Plpp7, Rfc1,
Riox1, Dnhd1, Ndufs6, Chn2, Tpm3, Bag6, Gjb1, Hp1bp3, Cyp4a12b, Npc2, Atp6v0b, Iqgap1, Mrpl43, Zcchc9, Slc26a4, Tesc, Tmf1, Supt5, H2bc27, Ckap2l, Nnmt, Cdhr2, Avpr1a, Dse, Irf1,
Hnrnpa3, Nrap, Fbrsl1, Hspg2, Ipcef1, Slc25a4, Psmf1, Nfatc4, Pou3f2, Fam111a, Slc7a6os, Phc2, Garin5a, Sf3b2, Cdc42se2, Pak1ip1, Rtraf, Abcg3, Ppp6c, Bsn, Adcy9, Ptgds, Cbln1, Ccdc150, Btbd19,
Ccne2, Hdgfl3, Myof, Whamm, Rad51d, Trib3, Lsm10, Hoxa3, Psap, Sertad3, Klhl17, Tal2, Eftud2, Katnal1, Gcm2, Dpyd, Fxyd5, Kbtbd3, Macf1, Ttll12, Olfml1, Xkr6, Tmem129, Meiosin, Sorbs3,
Prr7, Sh3gl3, Inpp5a, Srbd1, Osgep, Mid1, Frzb, Champ1, Cadm4, Dhx36, Rims2, Adam32, Cyp2c37, Prdm16, Csnk1e, Gm10840, Zbtb47, St8sia4, Hprt1, Dcph1, Pld6, Eif4ebp3, E2f8, Wdr18, Dnajb6
